Transcription factor: KLF13 (KLF transcription factor 13)
Species: Homo sapiens
Database: ChEA3, Enrichr query co-occurrence library
Content: the 300 genes that most often appear with the factor in gene lists submitted for enrichment analysis

Co-occurring genes (299):
NCOA3 BHLHE40 EGR1 DDIT4 PXDN KLF6 CTDSP2 JUN KLF9 FOS DUSP12 ZFP36L1 SGK1 ITM2C CDKN1A JUNB HOOK2 TXNIP BTG2 HHAT ZFP36L2 DUSP6 DPYSL2 KLF4 TRAF3
TSC22D3 FOXO3 PIK3R1 PLPPR3 BTG1 SMAD7 AHNAK IRS2 NFKBIA CEBPB LRIG1 FOXO1 PDPK1 ID3 FOSL2 NFIA ID2 ZMIZ1 FKBP5 NCOR2 ETS1 ZFP36 MYH9 SMAD3 MYC
BCL6 SLC38A2 TCF7L2 RHOB MAFB IRF2BP2 CCND2 DDR2 KLF3 DLEC1 CCND1 CELSR1 ARID5B NDRG1 SOX4 SLC2A1 SMIM29 ACTB PRNP CITED2 GATD3 CXXC5 NFIX RXRA TNS3
TRIB1 KLF2 JUND SOCS3 LONP1 EPAS1 GSE1 VEGFA MKNK2 FSCN1 CD44 RGS2 ATF3 ST3GAL1 PGAP3 MCL1 NFIC SORL1 MAP3K1 ENC1 TSC22D1 DNPEP TNS1 ETS2 ABCA1
TGFBR2 MTSS1 FLNB HIVEP2 NFIL3 RUNX1 NR3C1 VIM PLPP3 IGF1R ZFHX3 GLUL KLF10 ERRFI1 MEF2D GADD45B STAT3 IRF1 ATP1B1 SLC6A6 LMNA NR4A1 PIM3 ARID1A CD9
PKN1 THBS1 MLF2 PTP4A3 ZBTB16 HOOK1 CCN2 AURKB KLF7 MARCKS EFNA2 PHLDA1 ID1 SH3PXD2A ATXN1 SULF2 NFIB HSPA8 APP PDCD4 FEM1C TIMP2 RARA NAV2 ATP2B4
PFKFB3 ZBTB7A TIMP3 LITAF MGLL INSIG1 KDM6B FOXP1 GSN MRTFA TOB1 PLEC MTCH1 NRP1 SQSTM1 ARL4C NOTCH1 TLE3 FASN HIPK2 FTH1 CDK6 ARRDC3 CEBPD AKAP13
STAT1 MXI1 PIGU ARHGEF3 PMEPA1 ACTN1 SDC4 ZEB2 BACH2 SERPINB8 GAS7 TINAGL1 CLIC4 MAF ADD3 ACTG1 WASF2 C1D GADD45G YWHAZ BCL2L1 TUBA1A CXCR4 IGFBP4 HERPUD1
PRKCSH ANXA2 LRRFIP1 GADD45A SREBF1 MXD4 FYN CTSB TPM1 SMARCA2 PTEN POLR1G FOXN3 LPIN1 B2M ABLIM1 RERE BCL2L11 XBP1P1 RREB1 LGALS3 LPP IER2 TGFBI JARID2
EFNB2 SIK1 MIDN UBC NEDD4L DUSP5 PITRM1 HECA COL4A1 TACC1 LGALS1 ST3GAL5 S100A10 TNFAIP3 CYTH1 IVNS1ABP RORA AGO2 IER5 SORT1 NRIP1 CADM1 SLC2A3 SLC7A5 SOCS2
TFRC FNDC3B FOXK1 DUSP4 BMF EEF2 MELTF TRIB2 NAMPT IQSEC1 NR4A2 PNRC1 MYO10 CAMK2N1 EMP1 TGIF1 ELOVL6 HSP90AA1 PRKCE IER3 LIFR BCL3 LDLR COLEC11 TGM2
APOE CSRNP1 NFE2L2 FOSB SLC38A1 SPRY2 PREX1 TRIM8 FN1 MBNL1 AKAP12 SPARC PTMA PDK4 SPTBN1 ITGA6 TTYH3 EGFR CDC42EP3 MRPS12 LASP1 CHD7 DHRS3 CALM1
